Gene list: TG(22:2(13Z,16Z)/18:0/22:6(4Z,7Z,10Z,13Z,16Z,19Z))
Species: Homo sapiens
Database: Harmonizome dataset HMDB Metabolites of Enzymes
Link: http://www.hmdb.ca/metabolites/HMDB54379
Set type: metabolite
Association: protein-metabolite associations by manual literature curation
Measurement: association by literature curation

Genes (34):
- APOA1 (apolipoprotein A1)
- APOA4 (apolipoprotein A4)
- APOA5 (apolipoprotein A5)
- APOB (apolipoprotein B)
- APOC3 (apolipoprotein C3)
- APOE (apolipoprotein E)
- CD36 (CD36 molecule (CD36 blood group))
- CEL (carboxyl ester lipase)
- CES1 (carboxylesterase 1)
- CETP (cholesteryl ester transfer protein)
- CPT1A (carnitine palmitoyltransferase 1A)
- CPT1B (carnitine palmitoyltransferase 1B)
- CPT2 (carnitine palmitoyltransferase 2)
- DGAT1 (diacylglycerol O-acyltransferase 1)
- DGAT2 (diacylglycerol O-acyltransferase 2)
- LIPA (lipase A, lysosomal acid type)
- LIPC (lipase C, hepatic type)
- LIPE (lipase E, hormone sensitive type)
- LIPF (lipase F, gastric type)
- LIPG (lipase G, endothelial type)
- LPL (lipoprotein lipase)
- MGLL (monoglyceride lipase)
- MOGAT1 (monoacylglycerol O-acyltransferase 1)
- MOGAT2 (monoacylglycerol O-acyltransferase 2)
- MOGAT3 (monoacylglycerol O-acyltransferase 3)
- MTTP (microsomal triglyceride transfer protein)
- P4HB (prolyl 4-hydroxylase subunit beta)
- PLB1 (phospholipase B1)
- PNLIP (pancreatic lipase)
- PNLIPRP1 (pancreatic lipase related protein 1)
- PNLIPRP2 (pancreatic lipase related protein 2 (gene/pseudogene))
- PNPLA3 (patatin like domain 3, 1-acylglycerol-3-phosphate O-acyltransferase)
- PNPLA4 (patatin like domain 4, phospholipase and triacylglycerol lipase)
- SLC27A1 (solute carrier family 27 member 1)
